HNF1B (HNF1 homeobox B)
Homo sapiens, ChEA3 tissue library, heart

Content: genes co-expressed with the factor in samples of this tissue

Co-expressed genes (300):
FLRT3, TOX3, FKBP1AP2, FOXA1, PRDM1, RP11-142C4.4, DGKK, GLYATL1P2, AMOT, NR6A1, DSCAM, ZNF280B, STXBP5L, FGD6, GLYATL1P4, SMARCC1, RP11-551G24.2, GLYATL2, EPHA6, EXPH5, RPL17P22, TRPM6, CCKBR, CAPN13, RFX6,
ZNF280C, UNC5D, RP11-142C4.5, CAB39P1, NCAPD2P1, LINGO2, KCNK10, SOFU1, CLDN2, CTC-260E6.7, PLPPR1, BRCC3P1, OVOL2, RP11-1275J23.3, MINAR1, SLC10A4, FZD5, PRRC2C, ACRV1, SYT10, ACVR2B, SALL1, CTAGE14P, RP11-576C12.1, NUCLEOLIN,
SLC25A39P1, MTAPP2, KIAA1958, NPM1P43, TPM3P9, CBX5, PTPN13, OR51Q1, RP11-65E22.2, PROM1, TXNP5, WDHD1, LAGE3P1, KIF15, RP6-149D17.1, ZNF93, RAD51AP1, NASP, SKA1, SOST, CASK, APELA, RAB25, WFDC2, AL121578.5,
SLC17A8, RP11-162A23.5, GRHL2, ESRP1, AADAT, RPL5, ANKRD45, ENO1P2, POLHP1, ST8SIA3, ACSBG2, CCDC34, AC012501.3, TRIM71, OTX1, RP11-91J3.1, ATOH1, KIF24, TPM3P6, WNK3, SCAF4, CPAP, LRRN1, POU2F1, RP11-589M4.4,
AIM2, BRWD3, HNF4A, OR7E117P, CTD-2339M3.1, RP11-235G24.2, VIL1, CSE1L, STRBP, RSL24D1P3, RP11-268I9.1, USP51, POLA1, CPSF3, ERVV-2, THAP5P1, ITLN2, HACD3, FIRRM, AFF2, UGT3A2, HELLS, CSNK2A2, VN1R82P, EXO1,
DEPDC1B, CLVS2, MRPL53P1, RP11-214K3.5, MKI67, MYO6, SYTL5, CBX1, SEMA3E, SMC1A, SGPL1, AC023283.1, ZSWIM6, NKX2-3, CPN1, DTL, SEPTIN3, REST, ZNF571, RP11-624D20.1, STIL, RP3-399J4.4, SPDL1, KIF4A, RP11-1396O13.2,
RP11-420K14.6, RP11-420K14.3, PPM1H, ZNF695, KIT, EML5, C5, NEO1, ATP5MFP6, TET1, PET117, RASSF10, PSTPIP2, ISL1, ZNF608, HNRNPD, DYDC2, RP11-332O19.2, PEG10, STOX1, JADE3, POLD3, FAM89A, RUBCNL, CRIPTOP7,
CCDC77, SIN3A, EZH2, TAC3, CSTF3, BBOX1, RPS3AP34, CTC-287O8.1, ANKRD61, NUP50, KSR2, RP11-325L12.5, NCAPH, FAT3, ZNF730, RP11-175P13.3, ZNF391, MCM8, PHACTR2P1, BNIP3P17, SPRY4, SENP1, LRIG3, AURKAP1, RRM2,
UTP3, PROKR1, AGO1, CDC6, CELF4, ELAVL4, CTC-359D24.3, FOXI2, RP11-1396O13.1, CGN, RPS20P21, TAS2R6P, RAB3B, TIAM1, FOLR1, RP11-603J24.9, BRIP1, RP11-627K11.3, MCM10, HMGXB4, HNRNPA1P29, RP11-365D9.1, PRKDC, ZNF280A, NLGN4X,
RFWD3, CHEK1, FAM184A, RPL6, RCN2, ZNF134, LSM12P1, FANCD2, CNOT1, RP11-573M3.3, ALG8, GLYATL1P1, PNN, NPM1, PABPC1, TCF20, KDM6A, CHST9, RPL21P121, ENPP7P8, NEK3, SLC35B4, KIF5C, KIF23, MARVELD2,
CCDC150, GLYATL1, BTF3L4, XRCC5, MASTL, PRIM1, RP11-330L19.2, HJURP, NLN, TJP1, MAK, ANKRD20A18P, UGT3A1, KIF18A, MOB3B, MND1, VN1R81P, ZNF124, RP11-712B9.6, ZNF334, CEP72, CIP2A, TCP11X2, PRR14L, PSMD10P1,
RP4-800M22.2, SRRM1, ATP6V0A2, PRKD1, BAZ1B, RP11-8L18.2, FANCI, APOM, RGPD1, BNIP3P39, COX5BP6, RP11-713H12.1, EMC3-AS1, TCERG1, ZC4H2, RP11-167N24.3, ZNF852, RDM1, FBXO5, RP11-333E13.2, PIGCP1, CIT, PPFIBP2, SPTSSB, OTX2
